Organism: Macaca mulatta
Source: Gene Ontology annotations
Aspect: molecular function
Evidence codes: IBA biological aspect of ancestor; IEA electronic annotation

Genes annotated directly (3):
- IMP4 (IMP U3 small nucleolar ribonucleoprotein 4): enables, IBA; IEA
- RPF1 (ribosome production factor 1 homolog): enables, IEA
- CAVIN1 (caveolae associated protein 1): enables, IBA; IEA

GO term: rRNA primary transcript binding
Binding to an unprocessed ribosomal RNA transcript.
Identifier: GO:0042134
Synonyms: pre-rRNA binding
Parent terms: is a rRNA binding
